Regulon: TGA10 binding targets
Species: Arabidopsis thaliana
Database: Plant Cistrome DAP-seq (O'Malley et al. 2016)
Family: bZIP
Product: bZIP transcription factor family protein
GEO sample: GSM1925780
Assay: DAP-seq on native, methylated leaf genomic DNA
Peaks: 681
Target rule: peak summit from 1,000 bp upstream to 200 bp downstream of the gene start

Genes with a peak near their start (307):
4CL1, 4CL2, A/N-InvA, AAE14, ABCB3, ABCI17, ACR11, ACR12, AER, AGC2-1, ALPHA-VPE, ANTR2, APG5, ARD3, ARR9, ASG3, AT1G01225, AT1G03140, AT1G03150, AT1G04420, AT1G05785, AT1G06000, AT1G06010, AT1G06030, AT1G12451,
AT1G16500, AT1G16870, AT1G18335, AT1G20500, AT1G21680, AT1G22110, AT1G25375, AT1G25550, AT1G29120, AT1G48750, AT1G48820, AT1G48960, AT1G49850, AT1G51355, AT1G52325, AT1G65720, AT1G67855, AT1G72800, AT1G73875, AT1G74140, AT1G75280, AT1G76600, AT1G79160, AT1G80910, AT2G01580,
AT2G02610, AT2G15320, AT2G18240, AT2G18520, AT2G20250, AT2G23200, AT2G27480, AT2G29430, AT2G29770, AT2G29780, AT2G29800, AT2G29810, AT2G36030, AT2G37140, AT2G39390, AT2G39400, AT2G41020, AT2G41710, AT2G42150, AT2G43120, AT2G44304, AT2G46630, AT2G46995, AT2G47640, AT2G47740,
AT3G02420, AT3G02430, AT3G03410, AT3G03420, AT3G06320, AT3G08780, AT3G08790, AT3G09010, AT3G11100, AT3G11110, AT3G11780, AT3G11800, AT3G11825, AT3G11830, AT3G12130, AT3G12870, AT3G13223, AT3G13224, AT3G14880, AT3G15180, AT3G15940, AT3G16280, AT3G21781, AT3G22770, AT3G24518,
AT3G25727, AT3G28330, AT3G29230, AT3G44190, AT3G50650, AT3G50651, AT3G50850, AT3G52040, AT3G52060, AT3G52070, AT3G53400, AT3G53402, AT3G55680, AT3G55690, AT3G59765, AT3G60480, AT3G60490, AT3G62860, AT3G62988, AT3G62990, AT3G63020, AT3G63233, AT4G00905, AT4G01810, AT4G02450,
AT4G03150, AT4G05497, AT4G10500, AT4G16140, AT4G16748, AT4G18920, AT4G20080, AT4G23880, AT4G23882, AT4G24530, AT4G26095, AT4G26240, AT4G26480, AT4G28380, AT4G33905, AT4G35670, AT4G36600, AT4G37895, AT5G01070, AT5G02025, AT5G03350, AT5G03400, AT5G03406, AT5G04750, AT5G05250,
AT5G05550, AT5G07170, AT5G11870, AT5G13760, AT5G14080, AT5G14390, AT5G14980, AT5G14990, AT5G16375, AT5G16980, AT5G17073, AT5G18190, AT5G18200, AT5G18790, AT5G20580, AT5G21125, AT5G22450, AT5G23405, AT5G25070, AT5G25080, AT5G37980, AT5G38000, AT5G40945, AT5G42510, AT5G43550,
AT5G44760, AT5G45180, AT5G45690, AT5G45700, AT5G49555, AT5G49560, AT5G51830, AT5G54540, AT5G57567, AT5G57650, AT5G57655, AT5G59990, AT5G61820, AT5G61830, AT5G63290, AT5G63300, AT5G65130, AT5G65925, AT5G66770, ATAF1, ATAF2, ATLP-1, ATZW10, c-NAD-MDH1, CAF1b,
CBF4, CIPK16, CRK3, CRK36, CRR3, DER1, DHAR2, DHDPS1, DJ1A, DMR6, DOF4.7, EMB2771, ERF12, ERF2, EXL3, FEY, FH6, FRL2, FZL, GAMMA-H2AX, GATA15, GEA6, GIP1, GolS10, GolS6,
GPX6, GS1, GSTU7, HDA9, hemb2, HSL1, IGMT5, IQD22, ISU1, ITPK1, JAC1, KCO1, KCO2, KNAT4, KRP6, LBD18, LHT7, LSU3, MAC5A, MAPKKK6, MAX2, MBD4, MEF18, MFP2, MGT1,
MGT7, MUR3, MYB105, MYB3R-3, MYB43, NAC004, NAC006, NAC032, NAC102, NDT2, NF-YB11, NF-YC9, NIMIN-2, NIMIN1, NPL41, NPR3, PANC, PAP24, PEX12, PID, PIP5K6, PPa2, PRN, PRPL28, PSAE-2,
PSY1, PTAC3, RDR1, RFNR2, RH1, RIPK, RKP, RPL27, SESA5, SIB1, SIP1, SNOR37-2, SQE6, SQS1, SRF3, SRPK4, SSP5, STV1, SUO, SYP121, TAS3, TK1a, TOZ, TSF, TSO1,
TTL, TTL4, UGT73B4, WRKY51, WRKY54, WRKY62, ZIP7
